Factor: CDK12 (cyclin dependent kinase 12) (part 1 of 3)
Species: Homo sapiens
Database: GTRD 20.06
Method: at least one ChIP-seq meta-cluster of the factor in the promoter, -1000 to +100 bp from the transcription start site

Bound genes (8995):
A1BG, A1BG-AS1, AAAS, AACS, AAK1, AAMDC, AAMP, AANAT, AAR2, AARS1, AARS2, AARSD1, AASDHPPT, AATF, ABCA11P, ABCA17P, ABCA4, ABCA7, ABCB10, ABCB9, ABCC10, ABCC11, ABCC12, ABCC4, ABCD3,
ABCF1, ABCF2, ABHD10, ABHD12, ABHD13, ABHD14A, ABHD14A-ACY1, ABHD14B, ABHD16A, ABHD17B, ABHD18, ABHD2, ABHD5, ABHD6, ABHD8, ABI1, ABI2, ABLIM1, ABLIM2, ABR, ABRACL, ABRAXAS1, ABTB1, ABTB2, AC001226.1,
AC002310.4, AC003102.1, AC004069.1, AC004771.4, AC004803.1, AC004825.2, AC004839.2, AC004854.2, AC004895.1, AC004908.2, AC005229.4, AC005332.1, AC005332.4, AC005342.1, AC005523.1, AC005779.2, AC005785.1, AC005972.1, AC005972.3, AC006026.3, AC006960.3, AC007036.3, AC007100.1, AC007250.1, AC007563.2,
AC007601.2, AC007663.3, AC007881.3, AC008115.1, AC008403.3, AC008406.3, AC008443.4, AC008522.1, AC008543.5, AC008572.1, AC008608.2, AC008686.1, AC008734.2, AC008735.2, AC008763.1, AC008875.1, AC008897.2, AC009086.2, AC009126.1, AC009133.2, AC009163.7, AC009309.1, AC009403.2, AC009495.3, AC009509.2,
AC009560.1, AC009570.1, AC009812.1, AC009961.1, AC010319.3, AC010327.5, AC010333.3, AC010335.1, AC010336.1, AC010654.1, AC010761.6, AC010997.5, AC011374.1, AC011445.2, AC011455.1, AC011466.1, AC011481.1, AC011815.1, AC012313.9, AC012358.3, AC012615.1, AC012676.3, AC013394.1, AC013565.3, AC015802.4,
AC015849.2, AC015853.2, AC015912.3, AC016027.1, AC016257.1, AC016405.2, AC016738.1, AC016773.1, AC016831.1, AC017100.1, AC017104.3, AC018653.1, AC018761.2, AC019131.1, AC019254.1, AC020659.2, AC020978.5, AC021016.3, AC021242.3, AC021491.1, AC022098.2, AC022098.4, AC022364.1, AC022706.1, AC022916.1,
AC023509.3, AC024267.6, AC024575.1, AC025165.5, AC025437.4, AC025766.1, AC026191.1, AC026202.2, AC026202.3, AC026691.1, AC026726.1, AC026770.1, AC034102.3, AC034198.2, AC034238.2, AC044849.1, AC048341.2, AC053503.5, AC064801.1, AC064807.3, AC064836.3, AC067930.1, AC068025.1, AC068205.2, AC068831.6,
AC069185.1, AC073263.2, AC074032.1, AC074044.1, AC074286.1, AC078846.1, AC079305.1, AC079305.3, AC079414.3, AC079447.1, AC083843.2, AC083880.1, AC084036.1, AC084125.1, AC087239.1, AC087289.2, AC087388.1, AC087623.2, AC087752.3, AC090115.1, AC090527.3, AC090587.2, AC090617.1, AC090826.2, AC090912.1,
AC090922.1, AC091133.3, AC091212.1, AC092068.1, AC092119.3, AC092143.2, AC092295.1, AC092720.1, AC092807.3, AC092944.1, AC093152.1, AC093788.1, AC093915.1, AC097641.2, AC098934.4, AC099063.1, AC099343.2, AC099524.1, AC099681.2, AC099811.5, AC100778.1, AC100778.3, AC100791.2, AC100793.2, AC100835.1,
AC103591.3, AC103724.3, AC103952.1, AC104187.1, AC104389.5, AC105137.2, AC105180.1, AC106028.2, AC106874.1, AC108134.2, AC110285.6, AC110769.2, AC112220.2, AC112907.1, AC114271.1, AC114956.1, AC116366.1, AC117394.2, AC118553.1, AC118658.1, AC118754.2, AC119396.1, AC119677.1, AC120498.9, AC121761.2,
AC126696.1, AC127002.2, AC130343.2, AC131235.3, AC132872.1, AC133550.3, AC134772.1, AC135048.3, AC135178.4, AC137630.3, AC138028.4, AC142472.1, AC145285.3, AC211476.2, AC233992.1, AC233992.3, AC242426.2, AC242426.3, AC243547.2, AC245052.1, AC246787.2, AC247036.1, ACAA1, ACAA2, ACACA,
ACAD11, ACAD8, ACAD9, ACADM, ACADSB, ACADVL, ACAP2, ACAP3, ACAT2, ACBD4, ACBD5, ACD, ACER2, ACER3, ACIN1, ACKR2, ACKR3, ACLY, ACOT13, ACOT7, ACOX1, ACOX3, ACP1, ACP2, ACSF3,
ACSL3, ACSS1, ACSS2, ACTA2, ACTG1, ACTL6A, ACTN1, ACTN1-DT, ACTR10, ACTR1B, ACTR2, ACTR3, ACTR3B, ACTR3C, ACTR8, ACVR2B-AS1, ACYP2, AD000671.3, ADA2, ADAM10, ADAM15, ADAM17, ADAM28, ADAMTS17, ADAMTSL5,
ADAP1, ADAP2, ADAR, ADAT2, ADCK2, ADCK5, ADCY7, ADCY9, ADD1, ADD3, ADGRA2, ADGRA3, ADGRB2, ADGRB3, ADGRF3, ADGRL1, ADGRL1-AS1, ADHFE1, ADIPOR2, ADK, ADNP, ADPGK, ADPRHL1, ADPRM, ADPRS,
ADRM1, ADSL, ADSS2, AEBP1, AEBP2, AF111167.1, AF129075.2, AF213884.3, AF233439.2, AFF1, AFG1L, AFG2A, AFG2B, AFG3L2, AFTPH, AGA, AGBL2, AGFG1, AGFG2, AGGF1, AGK, AGK-DT, AGL, AGO1, AGO2,
AGO3, AGPAT2, AGPAT5, AGPS-DT, AGTRAP, AHCTF1, AHCY, AHCYL1, AHCYL2, AHI1, AHI1-DT, AHNAK, AHRR, AHSA1, AHSA2P, AIDA, AIF1, AIFM1, AIMP2, AIPL1, AIRIM, AJ003147.2, AJUBA, AK3, AK4,
AK6, AK8, AK9, AKAP1, AKAP1-DT, AKAP10, AKAP11, AKAP13, AKAP17A, AKAP2, AKAP3, AKAP7, AKAP8, AKIRIN1, AKIRIN2, AKNAD1, AKR1A1, AKR7A2, AKT1S1, AKT2, AL009181.1, AL020996.1, AL020997.2, AL021878.2, AL023806.1,
AL024474.2, AL031432.3, AL031665.2, AL031733.2, AL031848.2, AL033528.2, AL035701.1, AL049597.2, AL049780.2, AL049796.1, AL080276.2, AL117378.2, AL121845.4, AL121985.1, AL132857.1, AL133268.3, AL133346.1, AL133396.2, AL133551.1, AL135905.1, AL135923.1, AL136131.3, AL136172.1, AL136309.4, AL136982.7,
AL137779.1, AL137802.2, AL137856.1, AL138831.1, AL138995.1, AL139035.1, AL139099.4, AL139246.5, AL139288.1, AL139384.2, AL139412.1, AL139424.1, AL139807.1, AL157400.5, AL158151.3, AL158835.2, AL160291.1, AL161421.1, AL161729.2, AL161756.1, AL161772.1, AL162171.1, AL162258.2, AL162591.2, AL162595.2,
AL353708.1, AL353708.3, AL353771.1, AL353801.3, AL354892.1, AL355075.3, AL355075.4, AL355537.1, AL356488.2, AL357054.4, AL357314.1, AL358781.1, AL358933.1, AL359232.1, AL359397.1, AL359878.1, AL365295.1, AL390066.1, AL391069.3, AL391095.3, AL392172.1, AL445248.1, AL445490.1, AL445933.2, AL512380.2,
AL512604.3, AL513211.1, AL513314.1, AL589986.1, AL590714.1, AL590787.1, AL592166.1, AL592494.2, AL596094.1, AL645608.1, AL645608.8, AL645941.1, AL645941.3, AL662844.4, AL663074.1, AL672277.1, AL691403.2, AL731577.2, AL732314.6, ALAD, ALAS1, ALDH16A1, ALDH18A1, ALDH1A2, ALDH3A2,
ALDH3B2, ALDH4A1, ALDH5A1, ALDH6A1, ALDH9A1, ALDOA, ALG1, ALG10, ALG10B, ALG11, ALG14, ALG3, ALG5, ALG6, ALG8, ALKBH1, ALKBH2, ALKBH3, ALKBH4, ALKBH5, ALKBH6, ALS2, ALYREF, AMACR, AMBRA1,
AMD1, AMDHD1, AMDHD2, AMIGO2, AMIGO3, AMMECR1, AMOTL1, AMOTL2, AMPD2, AMPD3, AMZ2, AMZ2P1, ANAPC1, ANAPC11, ANAPC13, ANAPC15, ANAPC16, ANAPC2, ANAPC4, ANAPC5, ANAPC7, ANG, ANGEL1, ANGEL2, ANGPTL6,
ANKEF1, ANKH, ANKIB1, ANKLE2, ANKMY1, ANKMY2, ANKRA2, ANKRD10, ANKRD11, ANKRD13C, ANKRD13C-DT, ANKRD13D, ANKRD16, ANKRD24, ANKRD26, ANKRD28, ANKRD29, ANKRD33B, ANKRD34A, ANKRD36, ANKRD36B, ANKRD40, ANKRD44, ANKRD44-AS1, ANKRD46,
ANKRD49, ANKRD54, ANKRD55-AS1, ANKRD6, ANKS1A, ANKZF1, ANLN, ANO10, ANP32A, ANP32B, ANP32E, ANTKMT, ANTXR1, ANXA11, ANXA2, ANXA2R, ANXA4, AOAH, AOPEP, AP000347.2, AP000350.5, AP000769.2, AP000894.4, AP001046.1, AP001062.2,
AP001107.3, AP001107.5, AP001160.2, AP001160.3, AP001267.1, AP001267.2, AP001372.1, AP001412.1, AP001432.1, AP001496.2, AP002815.1, AP003068.1, AP003419.2, AP003472.2, AP004609.3, AP005273.1, AP005329.3, AP006287.2, AP006621.4, AP1AR, AP1G1, AP1G2, AP1M1, AP2B1, AP2M1,
AP2S1, AP3B1, AP3B2, AP3D1, AP3M2, AP3S1, AP3S2, AP4B1, AP4E1, AP4M1, AP5M1, AP5S1, AP5Z1, APBA3, APBB1IP, APBB2, APC, APEH, APEX1, APH1A, APH1B, API5, APIP, APLF, APLP2,
APMAP, APOBR, APOL6, APOLD1, APOM, APP-DT, APPBP2, APPL1, APPL2, APRT, APTR, APTX, AQR, ARAP1, ARAP2, ARB2A, AREL1, ARF1, ARF3, ARF4, ARF5, ARF6, ARFGAP2, ARFGEF1, ARFGEF1-DT,
ARFGEF2, ARFIP1, ARFIP2, ARFRP1, ARGLU1, ARHGAP1, ARHGAP12, ARHGAP15, ARHGAP21, ARHGAP25, ARHGAP26, ARHGAP29-AS1, ARHGAP30, ARHGAP32, ARHGAP33, ARHGAP4, ARHGAP40, ARHGAP42, ARHGAP5, ARHGAP9, ARHGDIA, ARHGDIB, ARHGEF1, ARHGEF12, ARHGEF19,
ARHGEF2, ARHGEF3, ARHGEF37, ARHGEF39, ARHGEF7, ARID1B, ARID2, ARID3A, ARID4A, ARID4B, ARIH1, ARIH2OS, ARK2N, ARL1, ARL11, ARL13B, ARL14EP, ARL16, ARL5A, ARL5C, ARL6IP1, ARL6IP4, ARL6IP5, ARL6IP6, ARL8B,
ARMC1, ARMC10, ARMC12, ARMC2, ARMC5, ARMC6, ARMC8, ARMC9, ARMH3, ARMH4, ARPC1A, ARPC1B, ARPC3, ARPC4, ARPC4-TTLL3, ARPC5, ARPC5L, ARPP21, ARRB1, ARRB2, ARRDC2, ARRDC3, ARSG, ARSK, ARV1,
ASAP1, ASB1, ASB13, ASB6, ASB7, ASCC1, ASCC3, ASF1A, ASF1B, ASH1L, ASH2L, ASIC1, ASNS, ASNSD1, ASPHD2, ASPM, ASPSCR1, ASTE1, ASXL1, ASXL2, ATAD1, ATAD2, ATAD3A, ATAT1, ATE1,
ATF3, ATF4, ATF5, ATF6, ATF6-DT, ATF7, ATF7-NPFF, ATF7IP, ATF7IP2, ATG10, ATG101, ATG12, ATG14, ATG16L1, ATG16L2, ATG2A, ATG2B, ATG3, ATG4C, ATG4D, ATG5, ATG7, ATG9A, ATM, ATMIN,
ATN1, ATOSA, ATOX1, ATP11A, ATP11B, ATP13A1, ATP13A2, ATP13A3, ATP13A4, ATP1A1, ATP1A1-AS1, ATP1B3, ATP2A2, ATP2A3, ATP2B1, ATP2B1-AS1, ATP2B4, ATP2C1, ATP5F1A, ATP5F1B, ATP5F1C, ATP5F1D, ATP5F1E, ATP5IF1, ATP5MC1,
ATP5MC3, ATP5ME, ATP5MF, ATP5MF-PTCD1, ATP5MG, ATP5MJ, ATP5MK, ATP5PB, ATP5PD, ATP5PF, ATP5PO, ATP6AP1, ATP6V0A1, ATP6V0C, ATP6V0CP3, ATP6V0E1, ATP6V1A, ATP6V1B2, ATP6V1D, ATP6V1E2, ATP6V1F, ATP6V1G2, ATP6V1G2-DDX39B, ATP7B, ATP8A1,
ATP8B1-AS1, ATP8B3, ATPAF1, ATPSCKMT, ATR, ATRAID, ATRN, ATRNL1, ATXN1, ATXN10, ATXN1L, ATXN2, ATXN2-AS, ATXN2L, ATXN7, ATXN7L3B, AUNIP, AUP1, AURKA, AURKAIP1, AURKB, AUTS2, AVEN, AVL9, AXIN2,
AZIN1, B2M, B3GALNT2, B3GALT6, B3GALT9, B3GAT1, B3GAT3, B4GALT1, B4GALT3, B4GALT4, B4GALT6, B4GALT7, B4GAT1, B4GAT1-DT, B9D1, B9D2, BACC1, BAD, BAG2, BAG3, BAG5, BAG6, BAHCC1, BAIAP2, BAIAP2-DT,
BANF1, BANP, BAP1, BARHL1, BATF, BAX, BAZ1A, BAZ1A-AS1, BAZ2A, BBIP1, BBLN, BBOF1, BBS1, BBS10, BBS4, BBX, BCAP29, BCAR3, BCAT1, BCAT2, BCCIP, BCDIN3D, BCKDHB, BCL10, BCL2,
BCL2L1, BCL2L12, BCL2L13, BCL6B, BCL7B, BCL9L, BCLAF1, BDH1, BDH2, BDNF-AS, BDP1, BECN1, BEGAIN, BEND3, BEND6, BET1, BET1L, BFSP1, BHLHE40, BICD1, BICD2, BICRA, BICRA-AS2, BICRAL, BIRC3,
BIVM, BKGD, BLOC1S2, BLOC1S3, BLOC1S6, BLTP1, BLTP2, BLTP3A, BLZF1, BMAL1, BMAL2, BMERB1, BMF, BMP1, BMP2K, BMP2K-DT, BMP4, BMPR1A, BMPR2, BMS1, BMS1P1, BMS1P4, BMS1P4-AGAP5, BNC1, BNIP1,
BNIP2, BOC, BOD1L1, BOLA1, BOLA3, BOLA3-DT, BOP1, BORA, BORCS5, BORCS8, BPGM, BPHL, BPNT1, BPNT2, BPTF, BRAF, BRCA1, BRCA2, BRD1, BRD10, BRD2, BRD3OS, BRD8, BRD9, BRDT,
BRF1, BRF2, BRI3, BRK1, BRMS1, BRMS1L, BROX, BRPF1, BRPF3, BRSK1, BRSK2, BRWD1, BSCL2, BSDC1, BSG, BTAF1, BTBD10, BTBD19, BTBD3, BTD, BTF3, BTF3L4, BTG1, BTG2, BTG2-DT,
BTG3, BTN2A3P, BTN3A2, BTNL12P, BTRC, BUB1B, BUB3, BUD13, BUD13-DT, BX284668.6, BX323046.1, BYSL, BZW1, BZW1-AS1, BZW2, C10orf143, C10orf88, C10orf95-AS1, C11orf24, C11orf68, C11orf71, C11orf98, C12orf43, C12orf57, C12orf76,
C14orf119, C14orf39, C14orf93, C15orf61, C15orf62, C16orf46, C16orf54, C16orf95, C16orf95-DT, C17orf100, C17orf114, C17orf75, C18orf32, C19orf12, C19orf25, C19orf38, C19orf48P, C19orf53, C19orf81, C1D, C1GALT1, C1orf122, C1orf50, C1orf50-AS1, C1orf53,
C1orf74, C1QL4, C1QTNF6, C2, C21orf58, C21orf91, C22orf23, C22orf39, C22orf46P, C2CD2L, C2CD5, C2orf15, C2orf42, C2orf68, C2orf69, C2orf76, C2orf92, C3orf38, C3orf80, C4orf33, C4orf46, C5orf15, C5orf22, C5orf24, C5orf34,
C5orf47, C6orf62, C6orf89, C7orf25, C8G, C8orf33, C8orf44, C8orf76, C8orf82, C9orf163, C9orf40, C9orf43, C9orf72, C9orf78, C9orf85, CA11, CA13, CA5BP1, CAAP1, CAB39, CACFD1, CACHD1, CACNA1A, CACNA1H, CACNA2D2,
CACNA2D4, CACNB3, CACNG8, CACYBP, CAD, CADM1, CALCOCO2, CALM1, CALM2, CALM3, CALR, CALU, CALY, CAMK1D, CAMK2D, CAMK2N1, CAMK4, CAMLG, CAMSAP2, CAMTA2, CAND1, CANT1, CANX, CAP1, CAPG,
CAPN7, CAPNS1, CAPRIN1, CAPRIN2, CAPS2, CAPZA1, CAPZB, CARD8, CARD8-AS1, CARHSP1, CARHSP1-DT, CARM1, CARNMT1, CARS1, CARS2, CASC11, CASC18, CASC2, CASC3, CASP10, CASP2, CASP3, CASP6, CASP7, CASP8,
CASP8AP2, CASP9, CAST, CASTOR1, CAT, CATSPER2P1, CATSPERD, CATSPERG, CBFB, CBLL1, CBLL1-AS1, CBLN3, CBR3-AS1, CBR4, CBX1, CBX3, CBX3P2, CBX5, CBX8, CC2D1B, CCAR2, CCDC102B, CCDC106, CCDC107, CCDC112,
CCDC116, CCDC12, CCDC127, CCDC13, CCDC134, CCDC137, CCDC138, CCDC14, CCDC142, CCDC146, CCDC148, CCDC149, CCDC150, CCDC152, CCDC157, CCDC159, CCDC163, CCDC171, CCDC174, CCDC18, CCDC181, CCDC186, CCDC22, CCDC25, CCDC28B,
CCDC30, CCDC38, CCDC40, CCDC42, CCDC47, CCDC50, CCDC51, CCDC57, CCDC61, CCDC66, CCDC69, CCDC71, CCDC74A, CCDC77, CCDC78, CCDC82, CCDC83, CCDC86, CCDC87, CCDC88A, CCDC88B, CCDC88C, CCDC90B, CCDC91, CCDC92,
CCDC93, CCDC97, CCHCR1, CCL3L3, CCM2, CCN1, CCN2, CCNA2, CCNB1, CCNB1IP1, CCNB2, CCNC, CCNE2, CCNF, CCNG1, CCNG2, CCNH, CCNI, CCNJ, CCNJL, CCNK, CCNL2, CCNT1, CCNT2, CCNY,
CCNYL1, CCP110, CCS, CCT2, CCT3, CCT6A, CCT6P1, CCT7, CCT8, CCZ1, CCZ1B, CCZ1P1, CD101-AS1, CD164, CD1E, CD2, CD226, CD244, CD248, CD27, CD27-AS1, CD28, CD2AP, CD2BP2, CD44,
CD46, CD47, CD53, CD55, CD58, CD59, CD6, CD63, CD70, CD72, CD80, CD84, CD99, CDAN1, CDC123, CDC14A, CDC16, CDC20, CDC20-DT, CDC23, CDC25A, CDC25B, CDC25C, CDC37, CDC40,
CDC42, CDC42BPA, CDC42SE1, CDC42SE2, CDC50A, CDC7, CDC73, CDCA2, CDCA3, CDCA4, CDCA5, CDCA7L, CDH24, CDH4-AS2, CDIPT, CDIPTOSP, CDK1, CDK10, CDK11A, CDK11B, CDK12, CDK13, CDK17, CDK18, CDK19,
CDK2AP2, CDK4, CDK5, CDK5R1, CDK5RAP1, CDK5RAP2, CDK5RAP3, CDK6, CDK6-AS1, CDK7, CDK9, CDKAL1, CDKL1, CDKL3, CDKN2C, CDNF, CDON, CDPF1, CDR2, CDR2-DT, CDR2L, CDT1, CDV3, CEBPA, CEBPA-DT,
CEBPB-AS1, CEBPZ, CELF1, CELF2, CEMP1, CENATAC, CENPA, CENPB, CENPBD1P, CENPH, CENPL, CENPM, CENPN, CENPP, CENPQ, CENPS, CENPS-CORT, CENPT, CENPU, CENPW, CEP112, CEP120, CEP135, CEP170, CEP19,
CEP192, CEP250, CEP350, CEP41, CEP44, CEP55, CEP57, CEP57L1, CEP70, CEP76, CEP78, CEP85, CEP85L, CEP95, CEP97, CEPT1, CERK, CERS2, CERS5, CERS6, CERT1, CES3, CES5A, CETN3, CETN3-AS1,
CFAP119, CFAP20, CFAP20DC, CFAP210, CFAP251, CFAP298, CFAP298-TCP10L, CFAP36, CFAP410, CFAP418, CFAP57, CFAP58, CFAP58-DT, CFAP65, CFDP1, CFL1, CFL1P1, CFLAR, CGB7, CGGBP1, CHAC1, CHAF1A, CHCHD2, CHD1, CHD1L,
CHD2, CHD3, CHD4, CHD8, CHD9, CHEK1, CHEK2, CHI3L2, CHIC2, CHID1, CHIT1, CHKA, CHKB, CHKB-CPT1B, CHM, CHMP1B, CHMP2A, CHMP2B, CHMP4A, CHMP5, CHMP6, CHN1, CHPF, CHPF2, CHRAC1,
CHRM3-AS2, CHRNA3, CHRNA4, CHRNE, CHST10, CHST12, CHTF8, CHTOP, CHURC1, CHURC1-FNTB, CIAO1, CIAO2A, CIAO3, CIAPIN1, CIB1, CIC, CIDEB, CIDECP1, CILK1, CIMIP5, CINP, CIPC, CIRBP, CIRSR, CISD1,
CISD2, CISD3, CITED2, CITED4, CKAP2, CKAP2-DT, CKAP2L, CKAP5, CKLF, CKLF-CMTM1, CKMT2-AS1, CKS1B, CKS2, CLASP1, CLCN3, CLCN5, CLCN6, CLCN7, CLDN1, CLDN16, CLDN7, CLEC16A, CLGN, CLHC1, CLINT1,
CLIP2, CLK2, CLK3, CLN3, CLN5, CLN6, CLNS1A, CLOCK, CLP1, CLPB, CLPP, CLPTM1, CLPTM1L, CLPX, CLSPN, CLTA, CLTB, CLTC, CLYBL, CMAHP, CMAS, CMC1, CMC2, CMIP, CMPK2,
CMTM3, CMTM7, CMTR1, CMTR2, CNBD2, CNBP, CNEP1R1, CNGA1, CNGA4, CNIH1, CNIH2, CNIH3, CNIH3-AS2, CNIH4, CNKSR3, CNN2, CNNM2, CNNM3, CNOT1, CNOT10, CNOT12, CNOT2, CNOT4, CNOT6, CNOT6L,
CNOT7, CNOT8, CNOT9, CNP, CNPPD1, CNPY3, CNPY4, CNR2, CNST, CNTLN, CNTN2, CNTN3, COA1, COA4, COA5, COA6, COA6-AS1, COA8, COASY, COG1, COG2, COG4, COG5, COG8, COIL,
COL16A1, COL1A1, COL6A4P1, COL9A2, COLGALT1, COMMD1, COMMD2, COMMD3, COMMD3-BMI1, COMMD4, COMMD5, COMMD6, COMMD8, COMT, COP1, COPA, COPB2, COPB2-DT, COPG2, COPS2, COPS3, COPS4, COPS5, COPS6, COPS7B,
COPS8, COPS8-DT, COPS9, COPZ1, COQ10B, COQ2, COQ3, COQ4, COQ5, COQ6, COQ8A, COQ8B, COQ9, CORO1A, CORO1B, CORO1C, CORO7, COTL1, COX10, COX10-DT, COX11, COX14, COX15, COX16, COX19,
COX20, COX4I1, COX5A, COX6A1, COX6B1, COX6C, COX7A2, COX7B, COX7C, COXFA4L3, CPB2-AS1, CPEB2, CPEB2-DT, CPEB4, CPNE1, CPNE2, CPNE7, CPOX, CPS1, CPSF1, CPSF2, CPSF3, CPSF6, CPTP, CPVL,
CRADD, CRAT, CRCP, CREB3, CREB3L1, CREB3L4, CREBBP, CREBRF, CREBZF, CRELD1, CRIP2, CRKL, CRLF3, CRLS1, CROCCP2, CROT, CRTAM, CRTAP, CRTC1, CRTC2, CRTC3, CRYGS, CRYL1, CRYZ, CRYZL1,
CSDE1, CSE1L, CSE1L-DT, CSK, CSKMT, CSMD3, CSNK1A1, CSNK1D, CSNK1G1, CSNK1G2, CSNK1G3, CSNK2B, CSPP1, CSRP1, CSRP1-AS1, CST7, CSTB, CSTF1, CSTF2, CSTF2T, CSTF3, CSTF3-DT, CSTPP1, CT62, CTBP1-DT,
CTBP2, CTBS, CTC1, CTDP1, CTDSP1, CTDSP2, CTDSPL2, CTH, CTNNA1, CTNNA1-AS1, CTNNA3, CTNNB1, CTPS1, CTR9, CTSA, CTSB, CTSC, CTSD, CTSW, CTTNBP2NL, CTU2, CUEDC1, CUEDC2, CUL1, CUL2,
CUL3, CUL4A, CUL7, CUL9, CUTC, CUX1, CWC15, CWC25, CWC27, CWF19L1, CXCR4, CXXC1, CYB561A3, CYB561D2, CYB5B, CYB5D1, CYB5D2, CYB5R3, CYBA, CYBC1, CYBRD1, CYC1, CYCS, CYFIP2, CYP1A1,
CYP2E1, CYP2R1, CYP4V2, CYREN, CYRIB, CYSRT1, CYSTM1, CYTH2, CYTH3, CYTH4, CZIB, CZIB-DT, D2HGDH, DAB1, DAD1, DAG1, DAGLA, DAGLB, DALRD3, DANCR, DAP, DAP-DT, DAP3, DAPK3, DARS1-AS1,
DAZAP1, DAZAP2, DBF4, DBF4B, DBI, DBIL5P, DBN1, DBNDD1, DBNDD2, DBNL, DCAF1, DCAF12, DCAF13, DCAF16, DCAF17, DCAF4, DCAF5, DCAF6, DCAF7, DCAF8, DCAKD, DCBLD2, DCDC1, DCK, DCLK3,
DCLRE1A, DCLRE1B, DCLRE1C, DCP1A, DCP1B, DCP2, DCPH1, DCPS, DCTD, DCTN1, DCTN3, DCTN5, DCTPP1, DCUN1D1, DCUN1D5, DCXR, DCXR-DT, DDAH2, DDB1, DDB2, DDHD1, DDHD1-DT, DDI2, DDIAS, DDIT4,
DDX1, DDX17, DDX18, DDX19A, DDX19A-DT, DDX19B, DDX21, DDX23, DDX25, DDX27, DDX31, DDX39A, DDX39B, DDX39B-AS1, DDX3X, DDX4, DDX41, DDX42, DDX47, DDX49, DDX5, DDX50, DDX51, DDX54, DDX55,
DDX56, DDX59, DDX6, DECR1, DECR2, DEDD2, DEF8, DEGS1, DEK, DENND4B, DENND5B-AS1, DENND6A, DENND6A-DT, DEPDC1B, DEPDC4, DEPDC5, DERA, DERL1, DERL2, DESI1, DESI2, DET1, DEXI, DGAT1, DGCR6L,
DGCR8, DGKA, DGKD, DGKE, DGKH, DGKQ, DGKZ, DGLUCY, DHCR7, DHFR, DHFR2, DHODH, DHPS, DHRS1, DHRS11, DHRS13, DHRS3, DHRS4, DHRS4-AS1, DHRS7, DHRS7B, DHTKD1, DHX15, DHX29, DHX30,
DHX33, DHX36, DHX37, DHX40, DHX8, DHX9, DIABLO, DIAPH1, DIAPH1-AS1, DIAPH3, DICER1, DICER1-AS1, DIMT1, DIP2A, DIP2B, DIPK1A, DIPK2A, DIS3L, DIS3L-AS1, DIS3L2, DISC1, DISP3, DLAT, DLC1, DLG1,
DLG4, DLG5, DLGAP4, DLGAP4-AS1, DLL1, DLST, DLX2, DLX2-DT, DLX4, DMAC2, DMAC2L, DMAP1, DMC1, DMGDH, DMTF1, DMTF1-AS1, DMWD, DNA2, DNAAF10, DNAAF11, DNAAF19, DNAAF2, DNAAF3, DNAAF5, DNAAF9,
DNAH10, DNAH14, DNAH17, DNAH7, DNAI1, DNAI3, DNAI4, DNAI7, DNAJA1, DNAJA3, DNAJB1, DNAJB11, DNAJB12, DNAJB13, DNAJB14, DNAJB4, DNAJB6, DNAJB9, DNAJC10, DNAJC11, DNAJC14, DNAJC16, DNAJC17, DNAJC18, DNAJC19,
DNAJC2, DNAJC24, DNAJC25, DNAJC25-GNG10, DNAJC27, DNAJC27-AS1, DNAJC3, DNAJC3-DT, DNAJC6, DNAJC7, DNAJC8, DNAJC9-AS1, DNAL1, DNASE1, DNASE2, DNLZ, DNMBP, DNMT1, DNPH1, DNTTIP1, DOC2A, DOCK10, DOCK2, DOCK7-DT, DOHH,
DOK1, DOK2, DOLPP1, DPAGT1, DPCD, DPEP1, DPEP2, DPF2, DPH1, DPH3, DPH5, DPH5-DT, DPH6-DT, DPH7, DPM1, DPM2, DPM3, DPP3, DPP4, DPP8, DPP9, DPY19L3, DPY19L3-DT, DPY19L4, DPYSL2,
DPYSL3, DR1, DRAM2, DRAP1, DRC12, DRC4, DRC8, DRG1, DRG2, DROSHA, DSCC1, DSE, DSN1, DST, DSTN, DSTYK, DTD1, DTL, DTWD1, DTWD2, DTX1, DTX3L, DTYMK, DUS1L, DUS2,
DUS3L, DUSP1, DUSP10, DUSP14, DUSP16, DUSP2, DUSP22, DUSP28, DUSP4, DUSP5, DUSP6, DUT, DUT-AS1, DVL2, DXO, DYNC1I2, DYNC1LI1, DYNLL1, DYNLL2-DT, DYNLRB2, DYNLT2, DYNLT2B, DYRK1A, DYRK2, DYRK3,
DYRK4, DZANK1, E2F1, E2F3, E2F5, E2F7, E2F8, E4F1, EAF1, EAF2, EBAG9, EBF1, EBLN3P, EBNA1BP2, EBPL, ECD, ECE1, ECE2, ECH1, ECHDC1, ECSIT, ECT2, EDC3, EDC4, EDEM1,
EDRF1, EDRF1-DT, EEA1, EED, EEF1A1, EEF1A1P23, EEF1A1P24, EEF1AKMT1, EEF1AKMT2, EEF1AKMT3, EEF1B2, EEF1D, EEF1E1, EEF1G, EEFSEC, EEIG1, EEIG2, EFCAB11, EFCAB13, EFCAB14, EFCAB6, EFCAB6-DT, EFCAB7, EFEMP1, EFEMP2,
EFHB, EFHC1, EFHD1, EFHD2, EFL1, EFNA3, EFR3A, EFTUD2, EGLN2, EGR1, EGR3, EGR4, EHBP1L1, EHD1, EHHADH, EHMT1, EHMT2, EI24, EID1, EIF1, EIF1AD, EIF2A, EIF2AK1, EIF2AK3, EIF2AK3-DT,
EIF2AK4, EIF2B1, EIF2B3, EIF2B4, EIF2B5, EIF2D, EIF2S1, EIF3A, EIF3B, EIF3D, EIF3E, EIF3F, EIF3G, EIF3H, EIF3I, EIF3J, EIF3J-DT, EIF3K, EIF3L, EIF3M, EIF4A1, EIF4A2, EIF4A3, EIF4E, EIF4E2,
EIF4E3, EIF4ENIF1, EIF4G1, EIF4G2, EIF4G3, EIF4H, EIF5, EIF5A, EIF5B, EIF6, ELAC1, ELAC2, ELAVL1, ELF1, ELF2, ELF3, ELF4, ELK3, ELK4, ELL3, ELMO1, ELMO3, ELMOD2, ELN, ELN-AS1,
ELOA-AS1, ELOC, ELOVL1, ELOVL5, ELP3, ELP4, ELP6, EMB, EMBP1, EMC1, EMC1-AS1, EMC10, EMC3, EMC4, EMC6, EMC7, EMC8, EMC9, EMD, EME1, EME2, EMG1, EMG1-1, EMILIN2, EML2,
EML2-AS1, EML3, EML4, EML6, EMP3, EMSY, EMSY-DT, ENAH, ENC1, ENDOG, ENDOV, ENKUR, ENO1-AS1, ENO2, ENO3, ENOPH1, ENOSF1, ENPP3, ENSA, ENSG00000004866, ENSG00000064489, ENSG00000100101, ENSG00000105793, ENSG00000111671, ENSG00000111780,
ENSG00000120341, ENSG00000120709, ENSG00000124224, ENSG00000124593, ENSG00000132832, ENSG00000133961, ENSG00000139323, ENSG00000140650, ENSG00000141858, ENSG00000141979, ENSG00000144455, ENSG00000145979, ENSG00000148362, ENSG00000151327, ENSG00000152926, ENSG00000158169, ENSG00000159216, ENSG00000163156, ENSG00000164053, ENSG00000166272, ENSG00000166848, ENSG00000167774, ENSG00000167807, ENSG00000168852, ENSG00000169093,
ENSG00000170919, ENSG00000171570, ENSG00000176043, ENSG00000176124, ENSG00000176659, ENSG00000176700, ENSG00000176912, ENSG00000177337, ENSG00000177738, ENSG00000178882, ENSG00000179082, ENSG00000180071, ENSG00000180385, ENSG00000181135, ENSG00000181222, ENSG00000182109, ENSG00000182257, ENSG00000182621, ENSG00000184220, ENSG00000186301, ENSG00000186369, ENSG00000186448, ENSG00000186854, ENSG00000188002, ENSG00000188185,
ENSG00000188223, ENSG00000196295, ENSG00000196605, ENSG00000196826, ENSG00000197182, ENSG00000197536, ENSG00000197912, ENSG00000197943, ENSG00000198948, ENSG00000202344, ENSG00000203307, ENSG00000203321, ENSG00000203497, ENSG00000203761, ENSG00000203804, ENSG00000204055, ENSG00000204860, ENSG00000205579, ENSG00000206417, ENSG00000206828, ENSG00000213160, ENSG00000213205, ENSG00000213228, ENSG00000213904, ENSG00000214106,
ENSG00000214145, ENSG00000214439, ENSG00000214772, ENSG00000214826, ENSG00000215154, ENSG00000215464, ENSG00000215838, ENSG00000216378, ENSG00000216519, ENSG00000216621, ENSG00000216775, ENSG00000217801, ENSG00000218018, ENSG00000218502, ENSG00000220412, ENSG00000220804, ENSG00000221990, ENSG00000223282, ENSG00000223475, ENSG00000223478, ENSG00000223508, ENSG00000223653, ENSG00000223725, ENSG00000223734, ENSG00000223745,
ENSG00000223797, ENSG00000223799, ENSG00000224032, ENSG00000224043, ENSG00000224157, ENSG00000224321, ENSG00000224358, ENSG00000224467, ENSG00000224505, ENSG00000224897, ENSG00000225138, ENSG00000225205, ENSG00000225446, ENSG00000225506, ENSG00000225632, ENSG00000225675, ENSG00000225727, ENSG00000225806, ENSG00000225880, ENSG00000225938, ENSG00000225969, ENSG00000225979, ENSG00000226200, ENSG00000226239, ENSG00000226386,
ENSG00000226419, ENSG00000226435, ENSG00000226756, ENSG00000226803, ENSG00000226856, ENSG00000226864, ENSG00000227036, ENSG00000227398, ENSG00000227482, ENSG00000227492, ENSG00000227508, ENSG00000227538, ENSG00000227540, ENSG00000227775, ENSG00000227799, ENSG00000227813, ENSG00000227959, ENSG00000228007, ENSG00000228144, ENSG00000228175, ENSG00000228265, ENSG00000228274, ENSG00000228288, ENSG00000228327, ENSG00000228340,
ENSG00000228393, ENSG00000228404, ENSG00000228432, ENSG00000228477, ENSG00000228512, ENSG00000228624, ENSG00000228703, ENSG00000228776, ENSG00000228782, ENSG00000228801, ENSG00000229167, ENSG00000229291, ENSG00000229388, ENSG00000229539, ENSG00000229582, ENSG00000229666, ENSG00000229766, ENSG00000229922, ENSG00000229931, ENSG00000229947, ENSG00000230021, ENSG00000230124, ENSG00000230138, ENSG00000230185, ENSG00000230337,
ENSG00000230385, ENSG00000230526, ENSG00000230555, ENSG00000230612, ENSG00000230641, ENSG00000230658, ENSG00000231154, ENSG00000231188, ENSG00000231207, ENSG00000231294, ENSG00000231304, ENSG00000231547, ENSG00000231584, ENSG00000231585, ENSG00000232065, ENSG00000232098, ENSG00000232104, ENSG00000232412, ENSG00000232504, ENSG00000232788, ENSG00000232903, ENSG00000233058, ENSG00000233396, ENSG00000233483, ENSG00000233509,
ENSG00000233529, ENSG00000233672, ENSG00000233730, ENSG00000233797, ENSG00000233825, ENSG00000233871, ENSG00000234233, ENSG00000234494, ENSG00000234509, ENSG00000234569, ENSG00000235021, ENSG00000235159, ENSG00000235214, ENSG00000235237, ENSG00000235280, ENSG00000235354, ENSG00000235790, ENSG00000235944, ENSG00000236021, ENSG00000236153, ENSG00000236200, ENSG00000236269, ENSG00000236505, ENSG00000236514, ENSG00000236519,
ENSG00000236677, ENSG00000237021, ENSG00000237054, ENSG00000237073, ENSG00000237193, ENSG00000237298, ENSG00000237499, ENSG00000237753, ENSG00000237786, ENSG00000237879, ENSG00000237945, ENSG00000238221, ENSG00000238279, ENSG00000238287, ENSG00000238290, ENSG00000238344, ENSG00000239445, ENSG00000239523, ENSG00000239969, ENSG00000240050, ENSG00000240063, ENSG00000240790, ENSG00000240875, ENSG00000241641, ENSG00000241990,
ENSG00000242073, ENSG00000242337, ENSG00000244036, ENSG00000244490, ENSG00000244513, ENSG00000244879, ENSG00000245059, ENSG00000245322, ENSG00000245330, ENSG00000245552, ENSG00000245768, ENSG00000245904, ENSG00000245910, ENSG00000245958, ENSG00000246250, ENSG00000246560, ENSG00000246889, ENSG00000246898, ENSG00000247324, ENSG00000247699, ENSG00000248015, ENSG00000248101, ENSG00000248161, ENSG00000248537, ENSG00000248925,
ENSG00000248926, ENSG00000249209, ENSG00000249240, ENSG00000249572, ENSG00000249650, ENSG00000249673, ENSG00000249740, ENSG00000249881, ENSG00000249898, ENSG00000250061, ENSG00000250222, ENSG00000250264, ENSG00000250299, ENSG00000250400, ENSG00000250600, ENSG00000250634, ENSG00000250644, ENSG00000250666, ENSG00000250770, ENSG00000250938, ENSG00000251131, ENSG00000251151, ENSG00000251298, ENSG00000251301, ENSG00000251396,
ENSG00000251445, ENSG00000251508, ENSG00000251516, ENSG00000252139, ENSG00000252211, ENSG00000253320, ENSG00000253603, ENSG00000253618, ENSG00000253633, ENSG00000253720, ENSG00000254333, ENSG00000254363, ENSG00000254481, ENSG00000254635, ENSG00000254678, ENSG00000254732, ENSG00000254762, ENSG00000254860, ENSG00000254929, ENSG00000255073, ENSG00000255093, ENSG00000255104, ENSG00000255121, ENSG00000255136, ENSG00000255139,
ENSG00000255145, ENSG00000255198, ENSG00000255234, ENSG00000255236, ENSG00000255292, ENSG00000255339, ENSG00000255432, ENSG00000255439, ENSG00000255507, ENSG00000255508, ENSG00000255513, ENSG00000255517, ENSG00000255568, ENSG00000255663, ENSG00000255790, ENSG00000255872, ENSG00000255900, ENSG00000255921, ENSG00000255966, ENSG00000255992, ENSG00000256028, ENSG00000256073, ENSG00000256164, ENSG00000256377, ENSG00000256500,
ENSG00000256594, ENSG00000256632, ENSG00000256742, ENSG00000256843, ENSG00000256950, ENSG00000256966, ENSG00000257052, ENSG00000257135, ENSG00000257155, ENSG00000257252, ENSG00000257355, ENSG00000257800, ENSG00000257808, ENSG00000257839, ENSG00000257921, ENSG00000258017, ENSG00000258101, ENSG00000258186, ENSG00000258285, ENSG00000258325, ENSG00000258384, ENSG00000258457, ENSG00000258511, ENSG00000258539, ENSG00000258591,
ENSG00000258674, ENSG00000258677, ENSG00000258704, ENSG00000258748, ENSG00000258777, ENSG00000258790, ENSG00000258881, ENSG00000258924, ENSG00000258957, ENSG00000258982, ENSG00000259003, ENSG00000259053, ENSG00000259054, ENSG00000259059, ENSG00000259060, ENSG00000259066, ENSG00000259130, ENSG00000259132, ENSG00000259164, ENSG00000259242, ENSG00000259251, ENSG00000259273, ENSG00000259316, ENSG00000259337, ENSG00000259349
